Serotonin Receptors Signaling
Homo sapiens, Enrichr library Elsevier Pathway Collection

Set type: genes taking part in a curated pathway
Resource: http://www.transgene.ru/disease-pathways/

Genes (42):
- RASGRP1 (RAS guanyl releasing protein 1)
- MAPK1 (mitogen-activated protein kinase 1)
- HTR7 (5-hydroxytryptamine receptor 7)
- RASGRF1 (Ras protein specific guanine nucleotide releasing factor 1)
- ATF1 (activating transcription factor 1)
- MAP3K1 (mitogen-activated protein kinase kinase kinase 1)
- JAK2 (Janus kinase 2)
- GNAI3 (G protein subunit alpha i3)
- ELK1 (ETS transcription factor ELK1)
- ITPR1 (inositol 1,4,5-trisphosphate receptor type 1)
- MAP2K3 (mitogen-activated protein kinase kinase 3)
- GNAQ (G protein subunit alpha q)
- HTR1F (5-hydroxytryptamine receptor 1F)
- ELK4 (ETS transcription factor ELK4)
- HTR2B (5-hydroxytryptamine receptor 2B)
- HTR1B (5-hydroxytryptamine receptor 1B)
- HTR2C (5-hydroxytryptamine receptor 2C)
- GATA4 (GATA binding protein 4)
- GNAS (GNAS complex locus)
- MAPKAPK3 (MAPK activated protein kinase 3)
- PDPK1 (3-phosphoinositide dependent protein kinase 1)
- RAP1A (RAP1A, member of RAS oncogene family)
- BRAF (B-Raf proto-oncogene, serine/threonine kinase)
- GNAO1 (G protein subunit alpha o1)
- MAPK14 (mitogen-activated protein kinase 14)
- HTR6 (5-hydroxytryptamine receptor 6)
- HTR1A (5-hydroxytryptamine receptor 1A)
- CREB1 (cAMP responsive element binding protein 1)
- MAP2K6 (mitogen-activated protein kinase kinase 6)
- RHOA (ras homolog family member A)
- HTR1D (5-hydroxytryptamine receptor 1D)
- HTR4 (5-hydroxytryptamine receptor 4)
- RAF1 (Raf-1 proto-oncogene, serine/threonine kinase)
- GNAI1 (G protein subunit alpha i1)
- MAP2K1 (mitogen-activated protein kinase kinase 1)
- SRF (serum response factor)
- GNAI2 (G protein subunit alpha i2)
- MAP2K2 (mitogen-activated protein kinase kinase 2)
- HTR2A (5-hydroxytryptamine receptor 2A)
- STAT3 (signal transducer and activator of transcription 3)
- MAPK3 (mitogen-activated protein kinase 3)
- HTR1E (5-hydroxytryptamine receptor 1E)
